# GO0023019 signal transduction involved in regulation of gene expression

Organism: Rattus norvegicus
Source: miEAA, miRWalk GO mature

microRNAs (7):
rno-miR-1-3p, rno-miR-124-3p, rno-miR-190a-5p, rno-miR-30a-5p, rno-miR-30c-5p, rno-miR-338-3p, rno-miR-383-5p
